Organism: Mus musculus
Source: miEAA, GO Annotations indirect mature

microRNAs (13):
mmu-miR-3473d, mmu-miR-1954, mmu-miR-298-5p, mmu-miR-378a-3p, mmu-miR-434-3p, mmu-miR-15a-5p, mmu-miR-2136, mmu-miR-674-5p, mmu-miR-453, mmu-miR-5106, mmu-miR-7b-5p, mmu-miR-3066-5p, mmu-miR-7a-5p

microRNA set: RNA polymerase II, core complex (GO:0005665)
